# thioredoxin-dependent peroxiredoxin activity

Organism: Nakaseomyces glabratus CBS 138
Source: Gene Ontology annotations
Aspect: molecular function
Evidence codes: IEA electronic annotation

Catalysis of the reaction: [thioredoxin]-dithiol + a hydroperoxide = [thioredoxin]-disulfide + an alcohol + H2O.

Genes annotated directly (2):
- TSA1 (thioredoxin peroxidase TSA1): enables, IEA
- CAGL0C03850g: enables, IEA

Further genes annotated to more specific terms (1):
- GPX2 (glutathione peroxidase GPX2)

Identifier: GO:0140824
Parent terms: is a peroxiredoxin activity
Child terms with annotated genes: thioredoxin peroxidase activity (1)
